# MED16

Organism: Homo sapiens
Source: miEAA, miRTarBase mature

microRNAs (101):
- hsa-miR-4715-3p
- hsa-miR-30c-1-3p
- hsa-miR-512-3p
- hsa-miR-30c-2-3p
- hsa-miR-149-3p
- hsa-miR-4438
- hsa-miR-93-5p
- hsa-miR-6788-5p
- hsa-miR-4768-3p
- hsa-miR-6811-3p
- hsa-miR-4707-3p
- hsa-miR-658
- hsa-miR-520h
- hsa-miR-4310
- hsa-miR-4518
- hsa-miR-383-3p
- hsa-miR-5588-3p
- hsa-miR-6508-3p
- hsa-miR-1915-5p
- hsa-miR-4755-3p
- hsa-miR-6883-5p
- hsa-miR-6884-5p
- hsa-miR-520c-3p
- hsa-miR-3689b-3p
- hsa-miR-197-3p
- hsa-miR-373-3p
- hsa-miR-24-3p
- hsa-miR-6847-3p
- hsa-miR-520b-3p
- hsa-miR-302c-3p
- hsa-miR-92a-3p
- hsa-miR-4487
- hsa-miR-6779-5p
- hsa-miR-6749-5p
- hsa-miR-665
- hsa-miR-346
- hsa-miR-302d-3p
- hsa-miR-106a-5p
- hsa-miR-6785-5p
- hsa-miR-3160-3p
- hsa-miR-17-5p
- hsa-miR-20b-5p
- hsa-miR-3617-3p
- hsa-miR-3664-3p
- hsa-miR-1266-5p
- hsa-miR-4645-5p
- hsa-miR-520g-3p
- hsa-miR-3689a-3p
- hsa-miR-4493
- hsa-miR-6514-3p
- hsa-miR-520e-3p
- hsa-miR-106b-5p
- hsa-miR-520d-3p
- hsa-miR-558
- hsa-miR-4747-3p
- hsa-miR-7157-5p
- hsa-miR-887-5p
- hsa-miR-520a-3p
- hsa-miR-20a-5p
- hsa-miR-6516-5p
- hsa-miR-1287-5p
- hsa-miR-3064-3p
- hsa-miR-2114-5p
- hsa-miR-6799-5p
- hsa-miR-302a-3p
- hsa-miR-890
- hsa-miR-1273h-5p
- hsa-miR-6795-3p
- hsa-miR-526b-3p
- hsa-miR-186-3p
- hsa-miR-7977
- hsa-miR-6780a-5p
- hsa-miR-4726-5p
- hsa-miR-4640-5p
- hsa-miR-20b-3p
- hsa-miR-3689c
- hsa-miR-4728-5p
- hsa-miR-8485
- hsa-miR-4653-3p
- hsa-miR-3135b
- hsa-miR-4433a-3p
- hsa-miR-25-5p
- hsa-miR-519d-3p
- hsa-miR-6778-3p
- hsa-miR-4284
- hsa-miR-3648
- hsa-miR-150-5p
- hsa-miR-1247-3p
- hsa-miR-302e
- hsa-miR-6807-5p
- hsa-miR-30b-3p
- hsa-miR-7151-3p
- hsa-miR-214-5p
- hsa-miR-383-5p
- hsa-miR-4673
- hsa-miR-4258
- hsa-miR-485-5p
- hsa-miR-2861
- hsa-miR-302b-3p
- hsa-miR-372-3p
- hsa-miR-5690
